GO term: calcineurin-mediated signaling
Species: Rattus norvegicus
Database: Gene Ontology annotations
Description: Any intracellular signal transduction in which the signal is passed on within the cell by activation of a transcription factor as a consequence of dephosphorylation by Ca(2+)-activated calcineurin. The process begins with calcium-dependent activation of the phosphatase calcineurin. Calcineurin is a calcium- and calmodulin-dependent serine/threonine protein phosphatase with a conserved function in eukaryotic species from yeast to humans. In yeast and fungi, calcineurin regulates stress signaling and cell cycle, and sporulation and virulence in pathogenic fungi. In metazoans, calcineurin is involved in cell commitment, organogenesis and organ development and immune function of T-lymphocytes. By a conserved mechanism, calcineurin phosphatase activates fungal Crz1 and mammalian NFATc by dephosphorylation and translocation of these transcription factors to the nucleus to regulate gene expression.
Identifier: GO:0097720
Synonyms: calcineurin-mediated signalling
Parent terms: is a calcium-mediated signaling
Child terms with annotated genes: calcineurin-NFAT signaling cascade (17)
Aspect: biological process
Evidence codes: IBA biological aspect of ancestor; IEA electronic annotation; IMP mutant phenotype; ISO sequence orthology; ISS sequence or structural similarity

Genes annotated directly (11):
- Calm1 (calmodulin 1): involved in, IBA; IEA; ISO
- Calm2 (calmodulin 2): involved in, IBA; IEA; ISO
- Calm3 (calmodulin 3): involved in, IBA; IEA; ISO
- Calml3 (calmodulin-like 3): involved in, IBA
- Cyp19a1 (cytochrome P450, family 19, subfamily a, polypeptide 1): involved in, IMP PMID:25057110
- Nr5a1 (nuclear receptor subfamily 5, group A, member 1): involved in, IMP PMID:25057110; IEA
- Nr5a2 (nuclear receptor subfamily 5, group A, member 2): involved in, IMP PMID:25057110; IEA
- Ppp3ca (protein phosphatase 3 catalytic subunit alpha): involved in, IEA; ISO
- Ppp3cb (protein phosphatase 3 catalytic subunit beta): involved in, IEA; ISS; IBA; ISO
- Ppp3cc (protein phosphatase 3 catalytic subunit gamma): involved in, IEA
- Ppp3r2 (protein phosphatase 3, regulatory subunit B, beta): involved in, IBA

Further genes annotated to more specific terms (14):
Adgrb2, Akap5, Dyrk1a, Nfam1, Nfat5, Nfatc1, Nfatc2, Nfatc3, Nfatc4, Orai1, Ppp3r1, Rcan1, Rcan2, Tprg1l
